microRNA set: Transcriptional regulation by RUNX3
Species: Homo sapiens
Database: miEAA, miRPathDB Reactome mature

microRNAs (58):
hsa-miR-892b hsa-miR-17-5p hsa-miR-301b-3p hsa-miR-651-3p hsa-miR-148a-3p hsa-miR-145-5p hsa-miR-615-3p hsa-miR-34a-3p hsa-miR-34a-5p hsa-miR-126-3p hsa-miR-454-3p hsa-miR-9-5p hsa-miR-653-5p hsa-miR-143-3p hsa-miR-365a-3p hsa-miR-92a-3p hsa-miR-16-5p hsa-miR-206 hsa-miR-487b-3p hsa-miR-449a hsa-miR-200a-3p hsa-miR-199a-5p hsa-miR-144-5p hsa-miR-3605-3p hsa-miR-214-3p
hsa-miR-221-3p hsa-miR-1179 hsa-miR-499a-5p hsa-miR-200b-3p hsa-miR-140-5p hsa-miR-95-3p hsa-miR-186-5p hsa-miR-675-5p hsa-miR-18a-5p hsa-miR-30e-3p hsa-miR-224-5p hsa-miR-208a-3p hsa-miR-301a-3p hsa-miR-6716-5p hsa-miR-92a-1-5p hsa-miR-106a-5p hsa-miR-200c-3p hsa-miR-423-3p hsa-miR-429 hsa-miR-208b-3p hsa-miR-574-3p hsa-miR-34c-3p hsa-miR-488-3p hsa-miR-30a-3p hsa-miR-331-3p
hsa-miR-30d-3p hsa-miR-30c-5p hsa-miR-324-5p hsa-miR-146a-5p hsa-miR-708-5p hsa-miR-590-5p hsa-miR-130a-3p hsa-miR-4295
